GO term: oxidoreductase activity, acting on the CH-NH2 group of donors
Species: Schizosaccharomyces pombe
Database: Gene Ontology annotations
Description: Catalysis of an oxidation-reduction (redox) reaction in which a CH-NH2 group acts as a hydrogen or electron donor and reduces a hydrogen or electron acceptor.
Identifier: GO:0016638
Parent terms: is a oxidoreductase activity
Child terms with annotated genes: glutamate synthase activity (1); oxidoreductase activity, acting on the CH-NH2 group of donors, NAD or NADP as acceptor (3); oxidoreductase activity, acting on the CH-NH2 group of donors, oxygen as acceptor (4); oxidoreductase activity, acting on the CH-NH2 group of donors, disulfide as acceptor (1)
Aspect: molecular function
Evidence codes: IEA electronic annotation

Genes annotated directly (2):
- glt1 (glutamate synthase Glt1): enables, IEA
- pdx3 (pyridoxamine 5'-phosphate oxidase): enables, IEA

Further genes annotated to more specific terms (6):
cao1 cao2 dao1 gcv2 gdh1 gdh2
